# SMAD9 (SMAD family member 9)

Organism: Homo sapiens
Source: ChEA3 tissue library, retina
Content: genes co-expressed with the factor in samples of this tissue

Co-expressed genes (299):
GREB1, S1PR3, PLEKHG1, SOX11, SESTD1, TRIM71, ACVR2B, RP3-403A15.5, SLC4A8, HEY1, SKIDA1, PDE7A, CAVIN4, PGM2L1, TAFA2, SLIT2, TOX, SRSF12, E2F5, NHLRC3, TMEM169, TRIM24, LGR5, MAPK8, PLEKHA8,
XPR1, SCUBE3, NAALAD2, FAM13C, PAX6, NDST4, JAKMIP2, STOX2, SPSB4, BCL7A, ADGRL2, CNR1, POU4F2, PURG, PBRM1, FGF9, RNF144A, FUT9, RP11-248C1.3, CASD1, KCNMB4, MSANTD3-TMEFF1, CTC-278L1.1, PLXNC1, KLHL23,
SPAST, NHLH2, ELAVL2, VASH2, RP11-551L14.8, RFX3, FRRS1L, TGFBR1, MYO16, KLHL1, SMARCAD1, PGAP1, ELAVL4, RP11-166N6.1, RNF175, CCDC39, NAA16, RP11-166N6.3, TNKS, KIAA0408, SPAG17, SLC38A4, KIF5C, NSUN6, DCAF16,
CEP135, SLC18A2, NDST3, BCL11A, POU6F2, SENP7, ZNF117, ATOH7, ZNF662, CCNA1, ZNF33B, FZD5, CEP170, CCNT2, TMEFF1, B3GALT1, KCTD16, PTPRO, ENKUR, PLEKHA1, NEK3, CCDC112, ZC2HC1A, ADGRB3, KALRN,
C14orf39, MASP2, ARHGAP21, CEP41, EPHA5, NASP, KCNMB2, CPSF6, SLITRK5, LRRC55, NPY5R, C8orf44, RP11-472F14.4, FAM76B, SNAPC3, HAUS3, NKTR, NSD3, CAMK4, FAM117B, TRIM45, HMGCR, HNRNPDL, CBR4, MTF2,
FAM13B, CEP97, GRIA2, TFDP2, PTF1A, MTRF1, ZNF84, CNTN5, ZKSCAN1, STX7, DCC, GRM2, FLVCR1, DHX36, CNTRL, SREK1, AGPAT4, CHD4, ZBTB10, KIDINS220, RP11-524C21.1, FNBP1L, TMTC2, PPIP5K2, DMTF1,
AC007386.3, NWD2, KCNH8, RSF1, CDC7, C2CD5, FGFBP3, RUFY2, FOXI3, MAP3K7, AGO1, GRIP1, ERV3-1, TUBB2B, ZKSCAN7, KLF7, CCDC14, CREB1, N4BP2, ONECUT2, THSD7A, WDR48, RP11-213G2.5, DACH2, ABCB11,
P2RY12, TMEM170B, H3-3A, ARHGEF26, POU3F2, DCLK1, PPIEL, TEX21P, EGFEM1P, LDLRAD3, ZC3H13, LCOR, USP28, SCN3A, CLVS1, CUX2, PTPRD, GLYATL1P2, DACH1, REV1, WDR27, SEMA6A, TENM3, SH3YL1, MEIS1,
RP11-488L18.4, DNAH10OS, ZNF789, SLIT1, RNF38, NBPF12, WASF1, SCHIP1, STMN1, SLC44A5, TENM4, TMTC4, RP13-685P2.8, ANAPC4, NIPSNAP3B, ZNF22, KBTBD6, KAT6B, ZBTB39, TUT4, PTPRQ, ANKRD10, CCNJ, RNPC3, BHMT,
HECTD2, SMAD1, CNTN2, ADGRA3, MAP1B, DTX4, WDR19, NKAIN1, SFPQ, ZNF660, EPHA6, KLHL7, CPAP, GSK3B, ZIC5, TEX26, SORCS1, ZSWIM5, CYP2C8, HS3ST5, INPP5F, FSTL4, MLLT10, RP11-159H10.1, TTC14,
UBR5, PGBD1, TTC29, ZNF718, CCT6A3P, ZNF605, COCH, TSTD2, PDCL3P5, DPY19L2, CEP78, EBF1, RGS17, MED28, PTMA, HNRNPU, RP11-478C6.6, C2orf68, SECISBP2, CFAP206, RP11-420K14.2, MAPK10, MAML3, MARCHF6, ZFP62,
HMGCS1, FOXN4, SMARCA5, ZNF195, CRACD, CD24, UBXN2B, CEP290, ZSCAN9, SULT1C4, CHD7, PDS5B, UBTD2, SRGAP3, ZFTA, ZNF738, CDCA4P1, CDH12P2, MEX3A, SORCS3, SSBP2, ZNF518A, RBBP4, ZNF197
